Organism: Homo sapiens
Source: MSigDB 2026.2.Hs, GO biological process

Members (177):
AMIGO1, AMIGO2, BSG, CADM1, CADM2, CADM3, CADM4, CD84, CDH1, CDH10, CDH11, CDH12, CDH13, CDH15, CDH16, CDH17, CDH18, CDH19, CDH2, CDH20, CDH22, CDH23, CDH24, CDH26, CDH3,
CDH4, CDH5, CDH6, CDH7, CDH8, CDH9, CDHR1, CDHR2, CDHR3, CDHR4, CDHR5, CEACAM1, CEACAM18, CEACAM19, CEACAM5, CEACAM6, CEACAM8, CELSR1, CELSR2, CELSR3, CLSTN1, CLSTN2, CLSTN3, CNTN2, CNTN4,
CNTN6, DCHS1, DCHS2, DSC1, DSC2, DSC3, DSCAM, DSCAML1, DSG1, DSG2, DSG3, DSG4, EMB, ESAM, FAT1, FAT2, FAT3, FAT4, HMCN1, HMCN2, ICAM5, IGSF11, IGSF23, IGSF9, ITGB1,
KIRREL3, L1CAM, MPZL2, MYOT, MYPN, NECTIN1, NECTIN2, NECTIN3, NECTIN4, NEXN, NPTN, PALLD, PCDH1, PCDH10, PCDH11X, PCDH11Y, PCDH12, PCDH15, PCDH17, PCDH18, PCDH19, PCDH20, PCDH7, PCDH8, PCDH9,
PCDHA1, PCDHA10, PCDHA11, PCDHA12, PCDHA13, PCDHA2, PCDHA3, PCDHA4, PCDHA5, PCDHA6, PCDHA7, PCDHA8, PCDHA9, PCDHAC1, PCDHAC2, PCDHB1, PCDHB10, PCDHB11, PCDHB12, PCDHB13, PCDHB14, PCDHB15, PCDHB16, PCDHB18P, PCDHB2,
PCDHB3, PCDHB4, PCDHB5, PCDHB6, PCDHB7, PCDHB8, PCDHB9, PCDHGA1, PCDHGA10, PCDHGA11, PCDHGA12, PCDHGA2, PCDHGA3, PCDHGA4, PCDHGA5, PCDHGA6, PCDHGA7, PCDHGA8, PCDHGA9, PCDHGB1, PCDHGB2, PCDHGB3, PCDHGB4, PCDHGB5, PCDHGB6,
PCDHGB7, PCDHGC3, PCDHGC4, PCDHGC5, PECAM1, PKD1, PLXNB2, PLXNB3, POSTN, PSG11, PSG2, PSG5, PTK7, PTPN23, PTPRM, PTPRT, PVR, RET, ROBO1, ROBO2, ROBO3, ROBO4, SDK1, SDK2, TENM3,
TGFBI, TRO

Gene set: GOBP_HOMOPHILIC_CELL_CELL_ADHESION
homophilic cell-cell adhesion
Exact source: GO:0007156
